# Cajal-Retzius cells, Brain

Organism: Mus musculus
Source: singleCellBase
Tissue: Brain

Markers, PMID 31768071 (3):
- Lhx1 (LIM homeobox protein 1)
- Lhx5 (LIM homeobox protein 5)
- Reln (reelin)

Markers, PMID 32650816 (2):
Reln, Trp73

Papers: Stalled developmental programs at the root of pediatric brain tumors | DISC:a highly scalable and accurate inference of gene expression and structure for single-cell transcriptomes using semi-supervised deep learning
